ZNF429 (zinc finger protein 429)
Homo sapiens, ChEA3, GTEx co-expression library

Content: the 300 genes whose expression follows the factor's most closely across GTEx samples

Co-expressed genes (300):
KBTBD7, UBXN2B, CEP19, GLT1D1, KCNH7, KIAA0825, BASP1-AS1, TMEM260, TMEM169, LINC01271, AOAH-IT1, TAS2R40, PLXNC1, SORL1, HCG27, P2RY13, SLC22A4, FRAT1, CXCR2, AQP9, TLR8, SLC31A2, LHX4, ST20, TREML2,
UBR5-DT, LINC01270, PIK3CD-AS1, TNFRSF10C, ZNF319, VIM-AS1, ARL11, LINC00593, C16orf54, NFAM1, NLRP12, LINC02288, DHRS13, MAK, GTF2IP4, NLRC4, RGS18, NFE4, SIRPB2, C3orf62, NCF4-AS1, CYRIB, PEAK3, FPR1, C5orf67,
CNEP1R1, AP5B1, SMAP2, XKR8, CLEC4E, ZNF230, CEACAM4, TLR6, EVI2B, IGSF6, REM2, GPR141, IL18RAP, CSF3R, ARSG, ACBD6, PIRAT1, MKNK1-AS1, TLR9, CYB5R4, PPP1R3D, GEMIN7-AS1, FCGR2A, LINC00398, GCA,
SPAST, OPRL1, RASGRP4, NAIP, TLR5, TLR1, ZSCAN32, XPO6, QTGAL, RMI1, CXCR1, ALPL, KCNJ2, S1PR4, FCGR1BP, LILRA2, SELL, NME8, APOBEC3A, PTAFR, CCNJL, MSRB1, FUT7, FPR2, SLC9A8,
ICAM3, CIDEB, ABTB1, LINC01410, NCF2, DOK3, ARMH2, CARD8-AS1, GNAT2, TIPE2, HRH2, SELPLG, LINC00243, ZSWIM3, LINC01907, SPATA1, SLC25A40, APAF1, KLLN, IFITM2, VSIR, RIPOR2, ADGRE2, ZNF396, B9D2,
GAPT, CSF2RA, ALOX12-AS1, PFKFB4, DENND10, KCNE1, PIK3CG, LINC02218, MMP25, C3orf86P, CPPED1, MSL3, TASL, CLDN9, TPK1, FRAT2, SLC12A9, TYW5, LAT2, SLC25A44, ARHGDIB, LINC02289, INKA2, LINC00862, CKLF,
ZNF746, LRFN1, OLAH, MNDA, LILRB3, LINC00528, ALOX5AP, IL17RA, FLOT2, CYP1B1-AS1, RINL, FLT3, RBM15-AS1, C19orf38, SIRPB1, FAM157A, HCK, NFE2, NCF4, RASSF2, EXOC6, FCGR3B, MBOAT7, CD53, TMED8,
KCNE3, ORAI2, AGTPBP1, FGR, FAM151B, CLEC4D, TIGD3, ZNF222, LINC01506, SCLT1, C7orf25, BORCS8, RGS19, SIGLEC9, PELATON, ALKBH4, SLA, REPS2, VNN2, BIN2, ZNF490, SDHAF3, SOWAHD, SIGLEC5, LIN7A,
CLEC4A, LINC02285, TREML3P, CSF2RB, S100Z, ZNF467, LCP1, SPRY3, ST3GAL2, MYO1F, DNAJC3-DT, NCF1C, MCEMP1, C5AR2, H3-3A, NRBF2, LINC00937, HYCC2, ZDHHC18, LY6G5C, LILRA6, LILRA5, FBXL5, ZNF407-AS1, NSL1,
C10orf105, RPS6KA1, CSNK1A1L, NCF1B, SPI1, CCDC28A, EFCAB8, TECPR2, MEFV, RNF175, KCTD21, ZNF780A, ZBTB34, USP10, APBB1IP, DPEP2, FGD3, ALOX5, PREX1, ZNF641, ZBTB3, TLR8-AS1, SRGN, SUPT4H1, VCPIP1,
FFAR2, LUCAT1, BID, TBXAS1, AQP10, RGL4, A3GALT2, NHLH1, RBBP5, SNX11, LYN, GRB2, FADD, CLRN1-AS1, ZKSCAN7, LINC01547, TNFSF13B, CTBS, PYGL, QPCT, CASP5, TUBB1, GIT2, NINJ2, LINC00173,
ZMAT5, FAM90A1, GPSM3, HCLS1, SLC19A1, RNF149, DYSF, SPINK8, DICER1-AS1, LILRA1, ADGRG3, INTS6-AS1, RAB19, CATIP-AS1, PHTF1, MED11, TSEN34, ADGRE3, NHSL2, GMFG, TBCC, ADAM8, NAIF1, LRRC25, MPPE1
